GO term: complement component C5a receptor activity
Species: Homo sapiens
Database: Gene Ontology annotations
Description: Combining with the C5a product of the complement cascade and transmitting the signal from one side of the membrane to the other to initiate a change in cell activity.
Identifier: GO:0004878
Parent terms: is a opsonin receptor activity; is a complement receptor activity
Aspect: molecular function
Evidence codes: IBA biological aspect of ancestor; IDA direct assay; IEA electronic annotation; TAS traceable author statement

Genes annotated directly (3):
- C3AR1 (complement C3a receptor 1): enables, IBA
- C5AR1 (complement C5a receptor 1): enables, TAS PMID:10352266; IDA PMID:10571060; IDA PMID:22496247; IDA (has input GNAI1; part of adenylate cyclase-inhibiting G protein-coupled receptor signaling pathway) PMID:36806352; 4 more
- C5AR2 (complement C5a receptor 2): enables, IBA
